Gene set: RPL16A
Species: Saccharomyces cerevisiae
Database: YeastEnrichr library PPI Hubs BioGRID 2018
Set type: interaction partners of the named gene

Genes (236):
SNF2, RPL23A, RPL31A, TCB2, RPS21A, NIP1, RPS15, GCD11, RPS0B, TIF4631, CHS5, SNL1, GIS2, SSA4, BEM2, RPL6B, RPL12A, REA1, CDC33, SBP1, RPL4B, RPF2, TIF6, UBC, RPS2,
RPP2B, TMA108, VID24, FPR4, NOG1, NOC3, RPB3, MDH3, ZUO1, BRE5, MLP2, DCP2, TCB3, SPB1, MAK11, PAM1, RPS9A, RLP7, NSA2, SEA4, MDM20, FAS1, NOP4, STM1, VBA4,
NEW1, RPL17B, IPP1, NOT3, TMA46, RPL31B, CDC28, PFK1, IPI3, CIC1, NOC2, YEF3, IMD4, ARO1, RRB1, RPS4A, RRP15, OTU1, SPB4, POL5, DBP10, NAB6, MRD1, VAM6, RPS8A,
CDC48, RPS19A, RPS7A, TIF35, RPG1, RPS7B, MAK21, RKR1, SEC16, RIX1, CRP1, RPP0, MBF1, EFG1, RLI1, RPS24A, CBF5, XRN1, RPL15A, YME2, YGR054W, YVH1, RPL38, SIS1, RBG1,
NAB2, LOC1, URB1, RPL22A, RPL36B, MIS1, GCN5, RPL9A, IMD3, MTR4, NPL3, NOP7, UBP3, PDR5, PUF6, ACC1, EBP2, RAI1, NMD3, RPL35B, RPL43A, RPL11A, RPL16A, HYP2, URA2,
RPS21B, PHO4, RPF1, RPP1B, SKI2, RPL16B, DOT6, LSG1, ARB1, RPS9B, RQC2, MYO2, NOG2, FPR3, SUI3, IMD2, SVL3, FUN12, KAP95, MAP2, FAS2, CRM1, RPL35A, VPH1, PAT1,
MRT4, SRO9, SEC13, EGD2, RPS12, NAM7, SUP45, DRS1, MEX67, HEF3, RPL4A, RPP2A, RPL6A, ORC1, RPS18A, NOT5, SUP35, SSF1, NUG1, CCR4, RPL10, BUD20, RRP17, RPL26A, NAT1,
SHM1, SET1, CIN8, RPN11, RPS16A, SSA1, RPS0A, IDP1, HMG1, SAM50, MOT2, RPS14A, RPL25, RPS1A, RPL3, RPS3, PBP1, NSA1, HSC82, TIF5, NOC4, YTM1, DSN1, RPL28, ARX1,
PFK2, RPS14B, IMH1, TOM1, RPS22A, DHH1, ADE3, RQC1, RPL20A, HSP82, CDC39, SSB2, KRE33, PET9, PRT1, BMS1, HMG2, CIT1, RPL30, SSD1, RPL1A, ALD5, DBP2, RPL17A, RPL9B,
HHF1, RPL33A, GCN2, VIP1, RPL18A, RPA135, RPL2A, RPL14A, RPL27A, MAP1, SCD6
